Organism: Homo sapiens
Source: Harmonizome dataset GeneRIF Biological Term Annotations
Set type: biological term
Association: gene-biological term associations from literature-supported statements describing functions of genes
Measurement: association by literature curation

Genes (37):
CALM1 RYR1 LMNA SCN1B ADRB1 CXADR PDE3A APLN KCNH2 KCNE2 CAMK2G KCNQ1 FBLN1 AGTR1 NR3C2 PKP2 ADM KCNJ2 EDN1 CHGA CASQ2 SCN5A RYR2 FKBP1B TTR
CRP AKAP10 GJA5 SLC6A4 MMP3 KCNA5 ANK2 BIN1 CAV3 PDE4A PTK2B HCN4

Set: arrhythmia
Any disturbances of the normal rhythmic beating of the heart or MYOCARDIAL CONTRACTION. Cardiac arrhythmias can be classified by the abnormalities in HEART RATE, disorders of electrical impulse generation, or impulse conduction. (Experimental Factor Ontology, EFO_0004269)
